Organism: Canis lupus familiaris
Source: Gene Ontology annotations
Aspect: biological process
Evidence codes: ISS sequence or structural similarity

Genes annotated directly (1):
- GAPDH (glyceraldehyde-3-phosphate dehydrogenase): involved in, ISS

GO term: peptidyl-cysteine S-trans-nitrosylation
Transfer of a nitric oxide (NO) group from one cysteine residue to another.
Identifier: GO:0035606
Synonyms: cysteine to cysteine nitrosylation; cysteine-to-cysteine transnitrosylation; S-transnitrosylation
Parent terms: is a peptidyl-cysteine S-nitrosylation
